MIRLET7D (Homo sapiens): relations recorded in curated interaction databases

MIRLET7D interacts with AIMP1 (BioGRID) [PMID 28431233]; APOBEC3B (BioGRID) [PMID 28431233]; AQR (BioGRID) [PMID 28431233]; ATF1 (BioGRID) [PMID 28431233]; ATXN2L (BioGRID) [PMID 28431233]; C1QBP (BioGRID) [PMID 28431233]; CDC5L (BioGRID) [PMID 28431233]; CHERP (BioGRID) [PMID 28431233]; CPSF6 (BioGRID) [PMID 28431233]; DARS1 (BioGRID) [PMID 28431233]; DDX1 (BioGRID) [PMID 28431233]; DDX21 (BioGRID) [PMID 28431233]; DDX3X (BioGRID) [PMID 28431233]; DDX3Y (BioGRID) [PMID 28431233]; DHX36 (BioGRID) [PMID 28431233]; DHX37 (BioGRID) [PMID 28431233]; EDC4 (BioGRID) [PMID 28431233]; EIF2AK2 (BioGRID) [PMID 28431233]; EPRS1 (BioGRID) [PMID 28431233]; ERAL1 (BioGRID) [PMID 28431233]; ESRP1 (BioGRID) [PMID 28431233]; FAM98A (BioGRID) [PMID 28431233]; FUS (BioGRID) [PMID 28431233]; G3BP2 (BioGRID) [PMID 28431233]; GRSF1 (BioGRID) [PMID 28431233].
MIRLET7D interacts with HNRNPA0 (BioGRID) [PMID 28431233]; HNRNPA1 (BioGRID) [PMID 28431233]; HNRNPA2B1 (BioGRID) [PMID 28431233]; HNRNPA3 (BioGRID) [PMID 28431233]; HNRNPF (BioGRID) [PMID 28431233]; HNRNPH1 (BioGRID) [PMID 28431233]; HNRNPH2 (BioGRID) [PMID 28431233]; HNRNPH3 (BioGRID) [PMID 28431233]; HNRNPK (BioGRID) [PMID 28431233]; HNRNPL (BioGRID) [PMID 28431233]; HNRNPM (BioGRID) [PMID 28431233]; HNRNPR (BioGRID) [PMID 28431233]; IARS1 (BioGRID) [PMID 28431233]; IGF2BP1 (BioGRID) [PMID 28431233]; IGF2BP2 (BioGRID) [PMID 28431233]; IGF2BP3 (BioGRID) [PMID 28431233]; KARS1 (BioGRID) [PMID 28431233]; KNOP1 (BioGRID) [PMID 28431233]; LARP7 (BioGRID) [PMID 28431233]; LARS1 (BioGRID) [PMID 28431233]; LIN28A (BioGRID) [PMID 28431233]; LIN28B (BioGRID) [PMID 28431233]; LRPPRC (BioGRID) [PMID 28431233]; MARS1 (BioGRID) [PMID 28431233]; MATR3 (BioGRID) [PMID 28431233].
MIRLET7D interacts with MSI1 (BioGRID) [PMID 28431233]; MSI2 (BioGRID) [PMID 28431233]; MYEF2 (BioGRID) [PMID 28431233]; NOL6 (BioGRID) [PMID 28431233]; NONO (BioGRID) [PMID 28431233]; NUDT16L1 (BioGRID) [PMID 28431233]; NUDT21 (BioGRID) [PMID 28431233]; NUFIP2 (BioGRID) [PMID 28431233]; PDCD11 (BioGRID) [PMID 28431233]; PLOD1 (BioGRID) [PMID 28431233]; PRMT1 (BioGRID) [PMID 28431233]; PTBP1 (BioGRID) [PMID 28431233]; PUF60 (BioGRID) [PMID 28431233]; PUM1 (BioGRID) [PMID 28431233]; PURA (BioGRID) [PMID 28431233]; QARS1 (BioGRID) [PMID 28431233]; RARS1 (BioGRID) [PMID 28431233]; RBM10 (BioGRID) [PMID 28431233]; RBM12B (BioGRID) [PMID 28431233]; RBM14 (BioGRID) [PMID 28431233]; RBM14-RBM4 (BioGRID) [PMID 28431233]; RBM4 (BioGRID) [PMID 28431233]; RBM4B (BioGRID) [PMID 28431233]; RBM5 (BioGRID) [PMID 28431233]; RBM6 (BioGRID) [PMID 28431233].
MIRLET7D interacts with RTCB (BioGRID) [PMID 28431233]; SAFB (BioGRID) [PMID 28431233]; SART3 (BioGRID) [PMID 28431233]; SF3A1 (BioGRID) [PMID 28431233]; SF3B1 (BioGRID) [PMID 28431233]; SF3B2 (BioGRID) [PMID 28431233]; SF3B3 (BioGRID) [PMID 28431233]; SF3B4 (BioGRID) [PMID 28431233]; SFPQ (BioGRID) [PMID 28431233]; SLTM (BioGRID) [PMID 28431233]; SPOUT1 (BioGRID) [PMID 28431233]; SUGP2 (BioGRID) [PMID 28431233]; SYMPK (BioGRID) [PMID 28431233]; SYNCRIP (BioGRID) [PMID 28431233]; TAF15 (BioGRID) [PMID 28431233]; TRA2A (BioGRID) [PMID 28431233]; TRA2B (BioGRID) [PMID 28431233]; TUT4 (BioGRID) [PMID 28431233]; TUT7 (BioGRID) [PMID 28431233]; U2SURP (BioGRID) [PMID 28431233]; UPF1 (BioGRID) [PMID 28431233]; UTP20 (BioGRID) [PMID 28431233]; YBX1 (BioGRID) [PMID 28431233]; YBX2 (BioGRID) [PMID 28431233]; YBX3 (BioGRID) [PMID 28431233].
MIRLET7D interacts with ZFR (BioGRID) [PMID 28431233]; ZNF346 (BioGRID) [PMID 28431233].